Organism: Homo sapiens
Source: DIANA-TarBase v9

Targets supported by HITS-CLIP (6):
YWHAB, TTC17, USP34, RFC3, CUL2, INTS6L

microRNA: hsa-miR-4789-3p
